Paranyctimene raptor: curated Gene Ontology annotations
Source: UniProt-GOA
Evidence codes: ISS sequence or structural similarity

NADH dehydrogenase (ubiquinone) activity (molecular function, GO:0008137)
- MT-ND2 (NADH-ubiquinone oxidoreductase chain 2): enables, ISS

mitochondrial inner membrane (cellular component, GO:0005743)
- MT-ND2: located in, ISS
